Organism: Homo sapiens
Source: Harmonizome dataset Allen Brain Atlas Adult Human Brain Tissue Gene Expression Profiles
Set type: tissue
Association: gene-tissue associations by differential expression of gene across tissues
Measurement: gene expression by microarray

High expression (1034):
PITPNM1 DMBX1 CARD11 DHX58 TRABD2A TSPAN14 PFKL DBNDD1 TP53I3 MYO1B QTGAL GPR4 CHRNA4 XKR4 LOC100129781 GRIN2D GDPD5 HCN4 CLMN CPNE7 RGS3 RGS16 DTX2 PARVB GALM
KCTD17 DPP3 MMP15 LOC388849 ABHD12B MGC12916 TSPAN2 EPHA1 ASCL2 PIK3CD TMEM131 WNT5B EXTL3 CPLX3 VOPP1 ZDHHC22 NSDHL SLC13A4 PTPN4 LCNL1 OSBPL5 CILK1 SYT9 DEFA5 SLC27A4
PLEKHJ1 UROS NEU4 CA7 LRTM2 FSCN1 RDH12 ADGRA1 CACNA1G PALM2AKAP2 NOD2 VWC2 FZD8 NANS RBP1 THSD4 LHFPL3 ARSA FZR1 PRKCH VENTX DLGAP3 PPM1J GOLGA2P10 PLCG2
DENND2D ITM2A SHISAL2A RTTN SLC35B1 SVOPL OPN1MW VANGL1 PLAUR FRMPD1 COX6A2 FAM110A FAM20A CLPTM1 HABP2 C8G SLC35C1 TRPM4 BSPRY APH1A PTPN3 TGFBR2 NOG OTUB2 OR3A2
CHAC1 METRNL CTSC SHISAL1 RGS19 AMOTL1 RSRC1 PCDHB14 C1QTNF2 EPHX1 STING1 BDH2 D2HGDH EPN3 SPATA22 TAFA4 SHD TTR TMEM41A AIFM3 SHISA9 MIMS2 ETFDH SYPL2 ASIC4
LEF1 FAM20C SLC16A14 WNT3 TEAD4 ST3GAL3 TOM1 LYPD6B SYTL3 B3GLCT GOLGA2P7 TMEM50B KCNQ3 CCBE1 MTSS2 IL1RAP IDI2 GPC1 ICAM3 RUNX1-IT1 PAPPA CIT SYCE3 KCNJ13 SESN3
TMUB1 HS3ST3B1 GSG1L ANKRD34C PLOD1 GDF10 LRRTM1 RILP ADAM12 CALML3 LHFPL4 GALNT14 COPS9 ANGPTL6 NUDT22 OTX2 GPA33 ST8SIA6 CYLD AP1S3 ALDH4A1 EGFLAM CAPN13 MARCHF3 UBE2L6
STUM DIPK1B RASSF3 FRAS1 SPHAR RRP9 SLC4A3 LOC440434 SLC24A2 LOC339352 HTR7 ANKRD9 CYP27C1 SAMD5 NFASC PCOLCE2 ILDR2 FOLR1 TANC1 WBP1 PTPA GEMIN7 DECR1 RORA SULT2B1
MANEA R3HCC1 SEMA4G NFKBIB AMZ1 AHSA1 PCP4 MRPL12 TMEM65 KCNA5 CPNE9 PTPRJ TAF11 UBL4B DNAJC4 TRAPPC1 NTNG1 SLC41A1 BRI3 KITLG TMOD3 WDR45 CHRNA2 PPP5C LKAAEAR1
CLCN7 ATAD2 ADRA1D EEF2KMT RNF167 COL9A1 RBPMS2 RAB5C WNT6 C3orf70 SLC1A1 ADARB2 FAM86B3P NEXN ARID5B FAM86B1 KIRREL3 HRH3 HDAC9 C1orf53 UBTD1 KCNK17 BCHE PGAP6 ANO4
TCF7L2 ADGRD1 KIFC3 CYTH2 SSR3 POLRMT ISG15 RASGRP2 PTDSS2 PLXDC2 CETP EPS15L1 NUDT16 IRAG1 ATP6V0B FZD9 HOMER2 DHRS4L1 USP5 MMACHC FAM3A CNTNAP5 TEDC1 WNT2 KIF1C
FBLN1 CDHR5 CYP20A1 TMEM108 NKD1 EPHX2 STS NTAQ1 LOC149351 DNAAF8 SYNDIG1L CCDC146 LOC727799 BUD31 SESTD1 TMEFF2 CNKSR3 ZMAT4 SHISA6 NAT14 SASH3 MEX3B ETFB DPYS MAP4
DEFB1 IDI1 GRWD1 CELF2 PLEKHG4B SAMD15 SP5 RASL11A VASH2 ROBO1 FIGN BSG SPHK2 SH2D4A GCLC CASQ2 HMBS MAP3K11 GABBR1 EIF4G1 SMCO2 SOX14 CHST2 GMPPB SCYL1
CRH TRIM35 FAM53B DDAH1 SLC35E1 PRKG2 KIF19 PTAR1 RGS8 ALAD SLC8A3 DNAH5 COL4A4 UBA7 NRIP3 PYCR3 CTNNB1 UBA1 PHACTR2 SLC67A1 HMGCL COPS5 PYY IPO4 GRAMD2A
GTF2IRD1 RAB4A MAP4K2 MCF2 OPA3 CPA3 WLS ANKRD2 HCN2 MATN3 IMPA1 CRAT VEGFC TLR5 NMT2 POLR1G RBBP9 DLEU7 TNFAIP8 HBG1 PFKFB2 SIRPB1 MGAT3 ANXA6 TAP1
CHRNA3 WDR31 GDF1 MRM1 ATP2A2 EML4 HTRA2 TESK1 RASL10B IER3 KLHDC8B ZNF771 POMT2 PHPT1 SLC35F6 PCED1A PDGFRL TBC1D16 LYL1 CACNG1 SPOCK1 DGKI KLHL41 ITPA CPT2
WNT4 PTN TINCR CST3 ADORA1 TOX3 SEMA6B HSPA12A TMEM141 CHCHD10 ZNF710 HCK MT1A AGFG1 RAP1GDS1 PLA2G15 SERPING1 HACL2 TRAF4 AZIN2 SNX22 KCNJ9 GCDH TPD52 PLCD3
LAIR1 HARBI1 EME1 GPR161 ABHD12 CYTH4 PRSS23 NEURL2 LSAMP SPTSSB SUSD2 ZFYVE1 CD72 DEPTOR PYCR1 MYOF ACSL3 FCHO1 METRN LRRTM2 SHOX2 DOK7 CENPB IL1RAPL1 PYGM
LYPLA2 NDUFS3 RABGGTA PYGL ETHE1 CHRM2 MFRP UNC93B1 VAV3 OTOS UXS1 ROGDI RHOBTB1 CTNS DNAAF1 INSYN1 CTSD CPNE2 PROX1 PLXNB1 KIAA0319 FSTL4 SPRY4 PTAFR KCNC2
ABHD11 CD82 SQOR ADCY8 TM9SF1 KCNK13 MAPKAPK3 ASMTL CINP QARS CACNA1C HPD SLC39A12 RIMS3 LYPD6 NFS1 ACADS MID2 ABTB3 ERI3 ITGA4 ATP10A GPR108 NCDN COL4A3
EPHA6 TFE3 RAB35 SLC11A1 F5 HBG2 MRPS18B CAV2 LY6S-AS1 C2CD2 CDK16 RNF121 LOC124685 CLYBL FAM32A GABBR2 CSTPP1 IGSF3 FZD10-AS1 RNF214 GIPC1 TNNT1 CPNE4 OC90 DIS3L
CLIC6 ELMO1 REEP4 EGFEM1P AIRIM TMEM177 TLX2 INPP5A HARS1 PTGDS CMTR1 PDZD11 MAP3K14 ZNF260 LBX2-AS1 GREM2 HES4 APRT DAP YIF1A KGD4 NOTCH2NLA BCKDHA ADGRG6 ETV6
NCKAP1L HHIP-AS1 CHPF SIGLEC11 CLTCL1 LRRC66 SLC43A1 C2 PAMR1 OR13C4 OCIAD2 TPGS1 RRP8 CHST10 ZNF404 AP1B1 NKG7 COL10A1 ALKBH6 PPFIBP1 SYNPR HGS TBCB EMC6 NRP1
DLST MRPS12 TRAP1 CD81 ANKEF1 KCNA3 AOAH MRPS2 LHX9 TBL3 SH3KBP1 C8orf33 ST6GAL1 PITPNC1 TRPT1 SCN2B SMG5 NFE2L2 ENG PALD1 NDUFA6 FGF13 PNPLA6 TOMM40 DQX1
LRP3 GANAB PPP1R16A ZWINT RABAC1 LONP2 RAB29 APOL6 NPL CDH6 IZUMO4 SETD7 SHISA4 SLC38A8 HMCN1 PEBP4 TBK1 PCDHB10 RPP30 GLB1L NR0B1 SDS ATOH8 LINC00334 BOLA2
FCGBP HYAL2 TMEM198B SUN2 RASSF5 NUP155 TRPC3 PROS1 INPP4B BTBD2 GRHPR CTIF GJB2 MLNR COLGALT2 IMPA2 IL1RAPL2 FCHSD2 CTSH SLC19A4P KNOP1 CDC42 ADAMTSL2 TSC22D4 TLK1
ARHGAP18 MRAP2 AP2A1 G6PC1 CIAO2A AKR1C3 ARG2 FAT3 CD247 HS6ST2 CYREN HEBP2 PSTPIP1 GOSR2 SLC35D1 TGFBR1 SLC6A13 XYLT2 NDUFS8 HSD17B8 ALDH6A1 BCAN TEX30 LINC01260 DMAC2
NSUN3 TIPARP PEPD ATP13A2 STK38L MRPL17 IKZF1 ANKS1B TGOLN2 PSKH2 ABCC6 CERCAM SPDEF NELFB STPG1 RAB3A DPP8 EXTL2 CLN8 KIT LHFPL2 INHBB RSU1 DHX32 VSIG4
ATPAF2 AKR1C4 TACO1 MICOS13 CS GPX4 IFITM5 AKR1C1 CLPP ZMAT5 MVP PTGER4P2-CDK2AP2P2 SOCS6 RARRES2 PDHB PEX11G PLEKHA7 GSR PSMF1 SMPX ACSM5 ENOX1 ALOX5AP FAM222A IGSF6
PHB1 PEAK1 APPBP2 DACT3 AMPD2 DCTN1 OVOS1P SLC6A18 IFITM4P CCSER2 NXNL1 PLA2G5 RHBDF2 KCNH5 FOXO1 CA12 HTR7P1 NUDT18 CYFIP2 TAPBPL TMEM238 ACTA1 NSMCE2 DGKH PSMB8
DHRS9 PAQR9 VARS1 ITGA6 LOC100130856 KNDC1 GNAI2 MARS1 SNX7 TANGO2 PXMP4 NDUFA1 MRPL27 LAP3 TMEM129 STRIP2 SIL1 PGAP4 SUCLG2 ACY3 RAB3C OLFM3 VGF EFNA2 ZNF775
FKBP4 NTHL1 FBN1 MS4A4A SMPD1 MRTO4 METTL16 DHX37 TTC23 CBX4 LINC00977 KIAA0087 RAB32 PARVG SLC6A1 FOXP2 ANKRD44 LOC729859 RALY TFCP2L1 SNX9 NMNAT1 RPS10P7 GDE1 CCDC68
TRUB2 IFT57 MID1IP1 SLC15A3 FBXL13 MRPL41 DEFB115 B3GNT7 IFT27 ZFHX3 HBD SLC23A2 ALDH1L1 CP TIMM10B DRG2 TCF7 C22orf23 PEX7 NPPC OR5T3 CD163 LARS2 RRP12 PLPP7
CD84 COLEC10 SNX21 GULP1 MFN2 HVCN1 RPGRIP1 APC2 JMJD4 FAM135B EPHA8 MAP2K6 SLC35A2 DCHS1 NALF2 SLC5A6 ADRA1B SIPA1L2 SLC16A6P1 DRD4 SNX3 ITGA5 AFF1 MMGT1 PTPRM
ZNF787 C3 ST8SIA4 SLC2A13 NINJ1 TRNP1 HAGHL SOX2 IFITM2 DCXR CNTN2 HS3ST5 FUCA2 RETSAT VPS25 DIPK1C MYOT MEGF9 CTSK EIF3G CDADC1 MCCC2 SEC14L4 CCR1 SUSD3
SNAPIN COX7A2 KIR2DL4 SDR16C5 SGPP2 RASSF4 NEK11 MGMT SZRD1 ABCA4 CARTPT RETREG1 GRIP2 YARS1 ISOC2 EQTN ICAM1 FBXW4 YPEL2 SGTA DHX36 UBIAD1 KIAA0232 KCNK2 BLTP2
SHARPIN ADGRB1 IFI44L KTN1-AS1 TRAPPC6A RGS7BP AGPAT2 GBP1 CTNND1 SLC5A5 CUEDC1 CLPB GRIK1 ACVR1C FXYD7 CLEC4A SYMPK SLC13A3 RTN4RL1 BCL2L12 SNX17 TRIP6 TAX1BP3 APOM SH3BGRL3
TRIM25 MGLL PSMD8 ARHGAP1 SLC2A5 HDC TEDC2 RHBDL1 UQCC5 ADA BMP7 TRMT61A ARRDC1-AS1 WNT10A ABCA9 GPR35 ROBO3 LGALS9 GAREM2 KCNN3 TNFAIP6 PRSS45P EYA1 POLR2A DEF6
ACAA1 CPXM2 LAMTOR2 POLD4 DHODH SDCBP2 SUPT6H SDC1 RELL2 LTC4S BRMS1L TREM2 TNFSF10 RCBTB1 RAB3IL1 KCNJ14 POLR2G TRMO OTUD1 EVI5L MOCS1 RPS26 LOC440792 ASAP1 TONSL
TGM2 PF4 RGMA OPN3 UROD ELOVL6 ZDHHC14 NEU2 ERCC2 SLC16A6 UTS2R PPFIBP2 RASD2 PLEKHG1 DHTKD1 TSPAN12 SLC35H1 FAM86C1P SUCLG1 ZNF358 DOK1 IFI27L1 STXBP6 EFTUD2 FLJ22184
DLGAP4 LDHD PLEKHH2 MANSC1 LRRC7 MPST CKLF SMTNL2 CA5BP1 BATF2 CAPRIN1 NLRC4 KLRC2 VAC14 FRMD5 KLRC1 LRP4 NDRG4 SLC17A6 LOC388955 NEB LACC1 MAP7D3 CX3CR1 CYP2J2
SLC12A9 GOLGA2 BMP5 TRIM56 FNDC5 TNFSF13 PRAM1 DYNC1LI1 PIN4P1

Low expression (558):
CTBP2, BAG5, CREBRF, C8orf34, THUMPD1, ETNK1, PRKCI, FOXP4, ZNF502, C17orf107, PAPOLG, SSTR2, KCNG1, CNR1, LRRC2, CLEC4G, M6PR, ING2, SMYD2, LIN7C, CEP57, EBAG9, XKR6, ARID4A, AP1S2,
SNCA, HERC4, HAPLN1, MED23, KCTD20, ZNF711, EIF4E3, ZNF273, RASA1, UBTD2, LINC00467, CRYM, WDR19, CSNK1G3, PLA2G3, CUL4B, GOLGA8EP, GSE1, RPS6KA6, EIF4B, LYST, RAPH1, CCNC, ADAM20, GLO1,
MTCL1, CGB1, JUND, NFXL1, SMARCAD1, CCDC149, FRG1, EPHA7, NCAPG2, CARNMT1, RIMKLB, SGSM1, LOC400684, PIAS1, LRRC37B, IMMP2L, C18orf15, SETDB2, TMA16, SLAMF7, LDAF1, PPP4R1, ZNF391, GREB1, ANKRD12,
LUC7L, CCDC28A, UBA6, ZFAND5, PCNT, SCAF4, PRPF39, PRPF18, NBN, GALNT16, BRAF, PDE3B, SLC7A14, TTC21B, TSPAN19, ZDHHC18, GFRA2, ZBTB2, ZC3H14, THSD7B, GORAB, ZNF670, ZNF318, PRRT4, POU2F2,
RIPOR2, USP10, RGPD1, PENK, IL27RA, STAC2, YTHDC2, TCAM1P, ZNF697, MORF4L2, NPIPA5, CISH, EIF3M, LMTK2, PPP4R3A, GPD2, POGLUT1, PDS5B, PIK3AP1, TTC14, PALM3, MPP7, MTIF3, RPL14, SHF,
RAB23, PARP11, TUBGCP3, MBLAC2, MXD1, RNF32, CABP7, CCPG1, KIAA1549, ISCU, CCDC6, PGBD1, RFC5, CDH4, POM121B, TMEM196, SPRY2, GIT2, KNSTRN, NRG4, CD6, CD274, RAB12, ANO1, RGPD4,
SPDL1, C6orf141, SCPEP1, SERTAD4, PLGLB2, IGF2BP3, ARB2A, AGRP, SKOR1, BTG1, CCDC66, RIF1, CHMP5, SKI, AMZ2P1, SPDYE5, GJB7, NR4A2, ZMYND11, FOSL2, PIP5K1B, VAPA, FBXO25, SPANXB1, SPEM2,
TTC4, TLNRD1, GOPC, CDKN2AIP, RFC3, FAM25C, TRMT11, RUNDC3B, HORMAD2, IGFBP4, TLL1, SSBP3, PIAS2, TRIM17, SIAH3, CROT, SPIDR, GOLGA8O, RESP18, FYTTD1, ASAP2, PUM2, WDR5, PPIP5K2, OR2AK2,
KBTBD11, SAXO2, BRWD1, AFAP1, TRIM15, GALNT3, MAPK6, FABP7, FUT1, HSPBAP1, LOC100147773, FAM117B, RTL1, NSMCE3, ABLIM3, EXOSC9, NEGR1, CDK13, MTFR1L, EIF5, CCDC59, KLF10, ZNF304, ZC3H8, PPIL1,
STXBP5, PTPRE, POU5F1, MAP3K21, IL11, RNF38, TMEM200A, RBM12B, SAFB, GRAMD4, DNAJC8, LINC00938, FBXO21, SLC25A44, CNOT6L, PPM1F, CHCHD3, GABRG3, NEBL, FRAT1, GPRASP3, USP47, HMGN4, NPAS1, DOP1A,
ADAM32, SEMA3A, HCG4, LOC401127, ST7, ARGLU1, LINC00622, CFAP298, RBFA, RANBP2, TRAPPC2, SSBP2, ZNF765, AURKC, RNF2, NOP14-AS1, MAP3K7, HTR3B, NAB1, NPIPA3, USP37, IFRD1, MAN1A1, FAM27E5, ZNF658,
VAX1, HORMAD1, RABL3, ABCC1, CSGALNACT2, POLD3, INO80C, ARHGAP39, KRABD4, GNRHR2, TCEAL9, PCNX4, CCDC82, ANKRD28, LOC646870, ZXDA, POLE3, FBXO11, SLC38A6, RPA4, FKBP11, FBXO46, CDC5L, POLR3F, S100A7,
CPNE8, SMIM11, CCDC196, HFM1, PARG, REV3L, CNBP, NPIPB15, MBL1P, TDRKH, ST3GAL6, IGF1R, CDH7, LSMEM1, ANKRD50, ANKMY2, USP30, DCLK3, U2SURP, TOP1P1, MYB, SIMC1, ECPAS, KCNMB3, KANSL3,
CRLF1, OPTN, MTNAP1, UPF2, SCN5A, PPIL4, MRPS27, LOC730153, POTED, LOC729603, CD177, EPB41L4B, CDAN1, NCBP1, SPANXN5, LOC401131, TRPC4, PSIP1, AP3M1, TRAF3, CCNH, LIPJ, TAF1B, GTPBP8, TOMM70,
EML5, SEH1L, SMIM8, RFTN1, MAT2B, ZNF382, PIK3CA, TMEM43, FAM193B, PLXNA2, KLHL14, KCNH1, ANKRD20A12P, PAFAH1B3, PDSS1, OBSCN-AS1, BAG2, TAF1D, ING1, TMEM178A, TDRP, RYR2, SNHG14, CDYL2, SNX16,
NOS1, TMPRSS3, RASA2, HAS3, ZFP69, CPLX2, PLEKHO1, LOC642852, GMCL2, NNAT, OR5T2, PTBP3, TSEN2, TYR, ZNHIT6, CRLF3, SAAL1, ZNF233, OSBP, OR9Q1, DFFB, ZCCHC7, PITHD1, PPM1K, OR2L3,
CEP170, FRMD3, AARS2, RAD54L, TSN, PCDHGB8P, ZNF280A, ZNF596, SLC6A15, GARIN1B, ZNF461, LOC100129321, BAHD1, MAP4K3, FAM95B1, FANCM, GPR135, DUSP11, PRKG1, PTTG2, ASNSD1, PDCD7, ARHGAP6, PTTG3P, CARMIL1,
RNF149, FREM1, GOLGA7B, EIF4BP3, ABCA10, RPP38, EPCAM, CALML6, RNF128, NUP58, DKK1, DIS3, LINC00552, HEATR1, BRINP3, CHD1, DAB2IP, AFDN, STXBP5L, NECAP1, BTF3L4, LOC100287525, SELE, WNT2B, CD99P1,
VSIG8, INTS6, CLVS1, RBM26, BHMT, SIRT1, TRMT6, SARNP, LINC01341, MTX3, THAP12, CUTC, ZBTB46, ZKSCAN2, COL22A1, RHCG, ZFC3H1, PPP1R14C, NFYB, TMPO, HDDC2, ZNF542P, SHROOM2, WDR27, TRIM24,
ZNF124, IL7, XTBD1, ZNF285, OXCT2, ALG13, TRIB1, GOLGA3, TRIM52, SPTY2D1, GPR179, ZNF23, FCRLB, ZGLP1, TERF2IP, PRDM1, CCDC144A, ZNF731P, GRPEL2, MAMLD1, TMEM128, C9orf153, EXD2, LTO1, ZNF14,
TOP3B, FIGNL1, CEP78, EPB41L1, ATAD5, SEPTIN11, ZNF334, PEG10, CACYBP, TLK2, NXPH1, GGTLC1, SSUH2, SIPA1L1, NR4A3, STIM2, LINC00158, ANKRD20A11P, TIPE3, MAGEC1, HMCES, RAB3B, EML6, AQR, CD3G,
FAM151A, SOCS5, PRR16, FSAF1, PRPF40B, CRACR2A, ACADM, BCLAF1, SLC2A3, PABIR2, PRKY, AFTPH, ZNF804A, GLIS1, TMEM263, CYB5D1, SMARCA1, GCNT1, PCNX1, ZFP90, NPTX1, FAM153A, ABHD18, NFIB, NUDT9P1,
RPL6, SREK1, CNTNAP3, DRD5, CNTN3, ZNF407, TTTY3B, TSG101

Gene set: lateral group of nuclei, right, dorsal division
